GO0043066 negative regulation of apoptotic process
Mus musculus, miEAA, miRWalk GO mature

microRNAs (91):
- mmu-let-7b-5p
- mmu-miR-101a-3p
- mmu-miR-106b-5p
- mmu-miR-122-5p
- mmu-miR-124-3p
- mmu-miR-125b-5p
- mmu-mir-132
- mmu-miR-132-3p
- mmu-miR-133a-3p
- mmu-miR-136-5p
- mmu-miR-137-3p
- mmu-miR-140-5p
- mmu-miR-142a-3p
- mmu-miR-143-3p
- mmu-miR-145a-5p
- mmu-miR-146a-5p
- mmu-miR-149-5p
- mmu-miR-150-5p
- mmu-miR-153-3p
- mmu-miR-15a-5p
- mmu-miR-16-5p
- mmu-miR-17-5p
- mmu-miR-181a-1-3p
- mmu-miR-181a-5p
- mmu-miR-181b-5p
- mmu-miR-18a-5p
- mmu-miR-190a-5p
- mmu-miR-195a-5p
- mmu-miR-196a-5p
- mmu-miR-199a-5p
- mmu-miR-19b-3p
- mmu-miR-1a-3p
- mmu-miR-200a-3p
- mmu-miR-200b-3p
- mmu-miR-205-5p
- mmu-miR-20a-5p
- mmu-miR-20b-5p
- mmu-miR-210-3p
- mmu-miR-214-3p
- mmu-miR-216a-5p
- mmu-miR-217-5p
- mmu-miR-21a-5p
- mmu-miR-223-3p
- mmu-miR-23a-3p
- mmu-miR-23b-3p
- mmu-miR-24-3p
- mmu-miR-26a-5p
- mmu-miR-26b-5p
- mmu-miR-27b-3p
- mmu-miR-291a-3p
- mmu-miR-291b-3p
- mmu-miR-294-3p
- mmu-miR-295-3p
- mmu-miR-297a-5p
- mmu-miR-298-5p
- mmu-mir-29a
- mmu-miR-29a-3p
- mmu-miR-29b-3p
- mmu-miR-301b-3p
- mmu-miR-302d-3p
- mmu-miR-30a-5p
- mmu-miR-30b-5p
- mmu-miR-30c-5p
- mmu-miR-30d-5p
- mmu-miR-30e-5p
- mmu-miR-31-5p
- mmu-miR-324-3p
- mmu-miR-324-5p
- mmu-miR-326-3p
- mmu-miR-340-5p
- mmu-miR-34a-5p
- mmu-miR-34b-5p
- mmu-miR-34c-5p
- mmu-miR-351-5p
- mmu-miR-362-5p
- mmu-miR-363-3p
- mmu-miR-425-5p
- mmu-miR-449a-5p
- mmu-miR-451a
- mmu-miR-466h-5p
- mmu-miR-466l-3p
- mmu-mir-483
- mmu-miR-486a-5p
- mmu-miR-497a-5p
- mmu-miR-503-5p
- mmu-miR-541-5p
- mmu-miR-709
- mmu-miR-758-3p
- mmu-miR-7b-5p
- mmu-miR-9-5p
- mmu-miR-93-5p
